Organism: Saccharomyces cerevisiae S288C
Source: Saccharomyces Genome Database phenotype annotations

Genes whose perturbation gives this phenotype (1):
- MMS22 (Mms22p): repressible, classical genetics, cleavage of TEV cleavable MMS22 results in enhanced recovery from DNA damage induced arrest PMID:20174551

Phenotype: cell cycle progression through the G2/M phase transition: increased (methyl methanesulfonate)
Parent terms: is a cell cycle progression through the G2/M phase transition: increased
